Organism: Homo sapiens
Source: Harmonizome dataset COMPARTMENTS Curated Protein Localization Evidence Scores
Set type: cellular component
Association: protein-cellular component associations by integrating evidence from manual literature curation
Measurement: association by literature curation

Genes (11):
- SIRT2 (sirtuin 2)
- NCMAP (non-compact myelin associated protein)
- ERMN (ermin)
- EPB41L3 (erythrocyte membrane protein band 4.1 like 3)
- CNTNAP1 (contactin associated protein 1)
- ANK3 (ankyrin 3)
- SPTBN4 (spectrin beta, non-erythrocytic 4)
- SCN2A (sodium voltage-gated channel alpha subunit 2)
- CLDN5 (claudin 5)
- MAG (myelin associated glycoprotein)
- NFASC (neurofascin)

Gene list: paranode region of axon
An axon part that is located adjacent to the nodes of Ranvier and surrounded by lateral loop portions of myelin sheath. (Gene Ontology, GO_0033270)
